Organism: Homo sapiens
Source: Gene Ontology annotations
Aspect: cellular component
Evidence codes: IBA biological aspect of ancestor; IDA direct assay; IMP mutant phenotype; IPI physical interaction

Genes annotated directly (3):
- LIG4: part of, IPI PMID:19332554; IMP PMID:9809069; IBA
- NHEJ1 (non-homologous end joining factor 1): part of, IBA
- XRCC4 (X-ray repair cross complementing 4): part of, IPI PMID:19332554; IDA PMID:9242410; IBA

GO term: DNA ligase IV complex
A eukaryotically conserved protein complex that contains DNA ligase IV and is involved in DNA repair by non-homologous end joining; in addition to the ligase, the complex also contains XRCC4 or a homolog, e.g. Saccharomyces Lif1p.
Identifier: GO:0032807
Synonyms: DNA ligase IV-XRCC4 complex
Parent terms: is a nonhomologous end joining complex; is a nuclear protein-containing complex
